Transcription factor: L3MBTL1 (L3MBTL histone methyl-lysine binding protein 1)
Species: Homo sapiens
Database: ChEA3 tissue library, cervix
Content: genes co-expressed with the factor in samples of this tissue

Co-expressed genes (299):
AP000347.2, WDR27, TMEM45A, FTO, DDX11, NOPCHAP1, MORC4, CYSLTR1, CCDC57, FRK, RPAP2, SMG1, KPNA5, POTEI, SMG1P1, TMEM44, LINC02210, LRP2BP, WDPCP, FAM227A, ENOSF1, FAM241A, MIPOL1, DDX12P, TMEM182,
DGCR8, ESYT3, AL589743.1, RP11-22B23.1, SULT1B1, ORC4, SNX18P25, CCDC144BP, TTN, BLOC1S6, ODF2L, RP11-124L9.2, ASTN2, PCNT, FGF13, FSIP2, HELLS, CFAP54, DDHD1, PHKA2, HERC2P3, MICAL3, INTU, RP11-98J23.1, PCDHA4,
POLE, RP13-39P12.2, DZIP1L, RP11-974F13.5, TCTN1, EFHC1, HERC2P2, OPHN1, SMG1P3, SMG1P7, RBM5, SMG1P4, B4GALNT2, SNX18P1Y, DLG5, BMS1P1, DOC2A, SNX18P10, HERC2P9, DUXAP9, BX004987.1, PEX26, POTEC, LRRC37A2, SMYD4,
AC156455.2, RP11-173G21.1, MPV17L, LRIG2, GOLGA2P5, ORC6, NEB, SMAD2, PAPLN, MTHFD1P1, ANKRD36C, HECTD4, RP11-420K10.1, ECHDC2, ATP10B, ANKRD36BP2, TIMM23B, SLC25A16, POLQ, NDUFA9P1, ATG16L2, RIMKLB, C2CD3, MYO19, RGL4,
RP11-1023L17.1, TBC1D8B, FAM228B, ANKRD36, STARD9, WI2-88277B6.1, ACACB, BMS1P22, PLEKHA1, ZNF519, LDHAL6CP, SHPRH, VPS13B, ANKRD36B, PHB1P19, PILRB, SYT17, RNF213, SHISA9, GARNL3, YAF2, AGO2, MDN1, TACR1, RP11-1264N5.1,
PCNX1, ADAM32, PHLPP2, RANBP17, RAD51D, KNOP1P2, ZNF471, CLDN18, RP11-453N18.1, RP11-767L7.1, PNPLA3, RPSAP51, SFXN2, GAPDHP39, SFT2D2, KYNU, RBBP4P1, NPIPA1, KIAA1328, KRT18P15, EDRF1, RP11-124L9.1, ARID1B, KMT2A, CHCHD4P5,
HPS4, CFLAR, SMG1P5, AP000563.2, ATM, CEP192, SYNE2, NR2C2, NFAT5, CPLANE1, RCC2P4, WASH5P, CECR7, KMT2C, RP1-154J13.3, RNF113B, LRRC37A4P, SLC22A25, MSH5, ZNF37BP, PFN1P2, RP11-472I20.6, LAMA5, DDX18P5, TAS2R30,
SLC5A4, MEGF11, RP11-438N5.2, RNF215, GOLGA8B, GPR135, RGPD5, TIGD1, WTIP, UBR4, AC005042.2, THADA, CTD-2522E6.4, ZNF75BP, KLRD1, GADL1, AP004289.1, PIGL, RP11-820K3.4, FNBP4, SKINT1L, CERS5, MCM3AP, NEDD4, ATP9B,
CFAP69, AL354822.1, UBN2, CCDC14, TYRO3P, TAS2R18P, OMD, SCAI, WHAMMP3, NEIL1, CARS1, ASB3, HSPD1P11, RP11-619A10.1, RP11-39E3.4, GABRE, ANKRD18A, CEP95, AC012066.1, HERC4, HERC2, ZSCAN30, ZNF75D, RLIMP1, HSD17B2,
CLASP2, PDE10A, RP11-205A8.3, ARHGAP11B, STAG3, ARHGEF4, RP11-848G14.5, SMG1P2, INSYN2A, AHSA2P, EFCAB3, CYB5R5, TNPO1P1, N4BP2L2, CTD-2553L13.7, SREK1, STXBP5L, AP000769.1, DENND3, GTF2IP20, TRAPPC9, ZNF431, ZNF674, DNASE1, CTD-2311M21.2,
KCNV2, JRK, CHD2, CEP72, TAS2R4, NCBP3, NXNL2, RP11-680L20.1, RSRP1, BIRC6, SZT2, CCDC122, CFAP44, CCDC93, OBSCN, RBM19, DDI1, ALDH7A1P1, MGA, DOCK5, TAS2R15P, ATP8A2P2, UNC80, CUL9, AC018712.2,
ZFYVE26, DDX18P1, CREBZF, CEP43, NBPF15, B3GAT1, KCNC4, TMEM161B, STAG3L5P, ERVW-1, PDP2, IVD, TUT4, ING5, TANGO2, TRAF5, CCDC125, OR7A19P, AACS, TOP3B, HSPBAP1, UBAP1L, TOGARAM2, HERC1
